Disease: aortic valve stenosis
Species: Rattus norvegicus
Database: Alliance of Genome Resources disease annotations
Description: An aortic valve disease that is characterized by narrowing of the heart's aortic valve opening.
Identifier: DOID:1712
Synonyms: aortic stenoses; aortic stenosis; aortic valve stenoses; AS; rheumatic aortic stenosis; rheumatic aortic valve stenosis
Parent terms: is a aortic valve disease; is a Ventricular Outflow Obstruction
Child terms with annotated genes: supravalvular aortic stenosis (24); subvalvular aortic stenosis (144); Calcification of Aortic Valve (3)
Evidence codes: IDA direct assay; IEA electronic annotation; IEP expression pattern

Associated genes (27):
- Jarid2 (jumonji and AT-rich interaction domain containing 2): marker via orthology, IEA based on JARID2 (Hsa)
- Hspd1 (heat shock protein family D (Hsp60) member 1): marker via orthology, IEA based on HSPD1 (Hsa)
- Egr1 (early growth response 1): marker via orthology, IEA based on EGR1 (Hsa)
- Meis2 (Meis homeobox 2): marker via orthology, IEA based on MEIS2 (Hsa)
- Nppc (natriuretic peptide C): marker, IEP PMID:17709640
- Bambi (BMP and activin membrane-bound inhibitor): marker via orthology, IEA based on BAMBI (Hsa)
- Mmp1b (matrix metallopeptidase 1b (interstitial collagenase)): implicated via orthology, IEA based on MMP1 (Hsa)
- Esr2 (estrogen receptor 2): marker via orthology, IEA based on ESR2 (Hsa)
- Hspd1l1 (heat shock protein family D (Hsp60) member 1 like 1): marker via orthology, IEA based on HSPD1 (Hsa)
- Ogt (O-linked N-acetylglucosamine (GlcNAc) transferase): marker via orthology, IEA based on OGT (Hsa)
- Vdr (vitamin D receptor): implicated via orthology, IEA based on VDR (Hsa)
- Eln (elastin): implicated via orthology, IEA based on ELN (Hsa)
- Nfatc1 (nuclear factor of activated T-cells 1): marker via orthology, IEA based on NFATC1 (Hsa)
- Mir210 (microRNA 210): marker via orthology, IEA based on MIR210 (Hsa)
- Mmp1 (matrix metallopeptidase 1): implicated via orthology, IEA based on MMP1 (Hsa)
- Cd40lg (CD40 ligand): implicated, IDA PMID:24374105
- Eno3 (enolase 3): marker, IEP PMID:8594891
- Adrb1 (adrenoceptor beta 1): marker via orthology, IEA based on ADRB1 (Hsa)
- Sp7 (Sp7 transcription factor): marker via orthology, IEA based on SP7 (Hsa)
- Pth (parathyroid hormone): marker, IEP PMID:22634235
- Ppp3cb (protein phosphatase 3 catalytic subunit beta): implicated via orthology, IEA based on PPP3CB (Hsa)
- Ptpn1 (protein tyrosine phosphatase, non-receptor type 1): marker via orthology, IEA based on PTPN1 (Hsa)
- Vwf (von Willebrand factor): marker via orthology, IEA based on VWF (Hsa)
- Apob (apolipoprotein B): implicated via orthology, IEA based on APOB (Hsa)
- Tnf (tumor necrosis factor): implicated via orthology, IEA based on Tnf (Mmu)
- Tnfrsf11b (TNF receptor superfamily member 11B): marker via orthology, IEA based on TNFRSF11B (Hsa)
- Lgals3 (galectin 3): marker via orthology, IEA based on LGALS3 (Hsa)

Further genes annotated to more specific terms (168):
Ctsml1, Cma1, Cav3, Nppa, Cacna1c, Flnc, Tnni3, Cox6b2, Map1lc3a, Rfc2, Orai1, Ahr, Igf1, Dsp, Myh7, Actg1, Il6, Fkbp6, Actg1l1, Coa6, Ankrd1, Lox, Fzd9, LOC120101567, Tpm1,
Slc25a4, Myh3, Cav1, Tymp, Slc25a5-ps9, Capn2, Gtf2ird1, Ighe, Mybpc3, Lat2, Ndufs2, Becn1, Trim63, Agt, Fnip1, Ctsm, LOC102552318, Slc25a31, Rcc1l, Myl7, Myh7b, Fhod3, Myh15, Cts7l1, Cox6b1,
Cts7, Retn, Calm3, Ctf1, Myo6, Timp2, Jph2, Ncf1, Fzd3, Nop2, Tnnt2, Adm, Sco1, Trmt5, Ptpn11, Edn1, Gtf2i, Mmp9, Klhl41, Xirp1, Myh4, Orai3, Cd36, Myl3, Sdhd,
Clip2, Acta1, Ctsql1, Rfc5, Ace, Pln, Tnnc1, Coa5, Alpk3, Notch1, Ctsj, Stim1, Myh13, Mypn, Actbl2, Csrp3, Cts8l1, Limk2, Lamp2, Nexn, Klhl24, Ephx2, Prkag2, Ucn, Icam1,
Cyp2e1, Gtpbp3, Myoz2, Ctsr, Eif4h, Dlg4, Myl9, Enpp1, Elac2, Myl2, Pepd, LOC120103152, Dnmt1, Map3k7, Nmnat2, Myl10, Hmox1, Cox15, Pkd1, Cyp1b1, Htr2b, Ace2, Mmp2, Src, Myh6,
Slc25a5-ps11, Mir451a, Actc1, Cts8, Bud23, Ctsll3, Actb, Acad9, Fhl1, Cyp4f5, Bcl2, Tcap, Igf1r, Ctsq, Cts7l2, Fads2, Lztr1, Dnajc30, Vcl, Cacnb2, Cs, Nppb, Limk1, Cyp1a1, Nras,
Ttn, Casp3, Cyp4f4, Slc25a5, Hrasl1, Wdr1, Baz1b, Mtpn, Stim2, Nsun5, Kras, Orai2, Adgrl4, Myl11, Corin, Casq2, Hras, Ctsl
